Organism: Homo sapiens
Source: miEAA, miRPathDB Reactome mature

microRNAs (36):
hsa-miR-138-5p, hsa-miR-1306-3p, hsa-miR-1276, hsa-miR-100-5p, hsa-miR-193b-3p, hsa-miR-6745, hsa-miR-629-5p, hsa-miR-6850-3p, hsa-miR-4507, hsa-miR-615-3p, hsa-miR-6839-3p, hsa-miR-5693, hsa-miR-3940-5p, hsa-miR-146a-3p, hsa-miR-652-3p, hsa-miR-4483, hsa-miR-4766-5p, hsa-miR-34a-5p, hsa-miR-1293, hsa-miR-31-5p, hsa-miR-5004-3p, hsa-miR-6756-5p, hsa-miR-6802-5p, hsa-miR-6759-5p, hsa-miR-133a-5p,
hsa-miR-99b-3p, hsa-miR-98-5p, hsa-miR-3935, hsa-miR-6748-5p, hsa-miR-6822-3p, hsa-miR-363-5p, hsa-miR-6766-5p, hsa-miR-8057, hsa-miR-760, hsa-miR-6793-5p, hsa-miR-296-3p

microRNA set: Meiotic recombination
